Organism: Homo sapiens
Source: GTRD 20.06 (part 10 of 12)
Method: at least one ChIP-seq meta-cluster of the factor in the promoter, -1000 to +100 bp from the transcription start site

Bound genes, continued:
C9orf43, PTOV1, CTNNA2, LINC01634, PHTF2, AC007114.2, CSRNP1, DNAJA2-DT, GH1, GPER1, L2HGDH, SMURF2, LINC01585, TMED5, JAK2, LOC124900535, MIMS2, STON1-GTF2A1L, CAST, GLT6D1, SALL2, SIAH2, MPV17L, NDOR1, ZBTB5,
AC009133.2, AC010761.6, RGS19, MMP23B, KBTBD6, BX255925.1, DIP2C-AS1, ENSG00000260082, QSOX1, ENSG00000260714, CCDC163, MYL2, GLI2, ENSG00000258036, AUTS2, ENSG00000264663, THBS2, AL139246.4, KCNS1, TONSL, STKLD1, AL589765.4, NRN1, ENSG00000260441, AC092332.1,
LPL, AC011840.4, AC087501.3, SUGCT, RAMP2, LOC100287290, AL161891.1, ARSG, C6orf62, LRP1, LINC01121, ENSG00000125514, ENSG00000220804, ENSG00000233565, ABHD16B, IREB2, LOC100128362, POLR2L, ENSG00000279536, RPL11, MRC1, AC008655.2, CYP11A1, FAM178B, KCNC2,
AL133268.2, MID1IP1, LOC124904686, NPHP3, ENSG00000240050, LYN, GOLGA4, ENSG00000258408, WNK3, CTSA, IGFBP4, AC018685.2, SLC38A4, ASB2, ENSG00000280139, QARS1, SAG, CYP27C1, EPB41L5, E4F1, LINC03123, LOC729532, USP28, AC087164.1, MICU1,
AL358334.1, ENSG00000214533, UNG, COPA, SLC25A42, ENSG00000254973, TRIM38, NCOA1, TOR1A, CABP4, ENSG00000228065, ANKRD13D, COMMD3-BMI1, CDH11, GABBR1, SPATA31J1, LINC02610, MIR548AL, PDPR2P, ENSG00000255123, ENSG00000226036, EHMT1, ENSG00000279378, ENSG00000237663, PYY,
FAT3, PEX5, RN7SL621P, TRIM21, CFAP161, ENSG00000214200, ENSG00000258967, KCNK5, ENSG00000242390, PANK2, IMPACT, LOC101929269, GABPA, TMEM229B, TNRC6C-AS1, NIFKP8, MPDZ, RN7SL362P, ENSG00000259843, AL162725.2, EEF1A1P23, ENSG00000260498, SMPD3, AL080317.1, PDK1,
DLG2, TRAPPC1, PRMT5-DT, XG, SLC60A2, SPAG5, RNU6-401P, DTX3, FAM138B, ZNF543, RGS9BP, NHSL1, IL13RA1, EEF1DP6, ENSG00000201458, LINC01132, DENND5A, AL121672.3, DHRS4, STAG3L4, GUCY1A1, ENSG00000146521, ENSG00000262583, AC117465.1, TRAPPC4,
GINS4, ENSG00000280991, ENSG00000259609, SKIDA1, MYL4, MRPS15P1, PLEKHF1, ENSG00000213560, SPDYE4, ENSG00000262316, EPHA1-AS1, AFDN, GCGR, ENSG00000231585, ENSG00000225638, MEI1, PCDHB4, CHD1, ENSG00000217801, LINC01679, ENSG00000254103, REST, ZNF674, ZNF470, PXT1,
AC020765.2, PLBD1-AS1, ENSG00000228801, MAPRE3, HMGN1P9, MOGAT1, KYAT1, NME6, GGACT, RPL10L, APBB1, SYP, SRSF9, TOR2A, GFRA4, ENSG00000283176, SERPINA13P, ENSG00000226355, SDK2, LLGL1, OGFOD3, SLX4IP, IRF7, ENSG00000249738, SAMD11,
LRRC7-AS1, HPN, SNX33, RFKP3, ENSG00000239455, KRTAP10-12, H3C6, TMX3, ENSG00000199815, ENSG00000272663, CDS1, ENSG00000255486, SAMM50, HM13-AS1, LOC100421465, PLEKHM1, DOCK7, EGFL8, MIR100HG, MARK2P5, LINC02509, ENSG00000233013, AKIRIN1, ACTR3, MRPS17,
ZBTB20, ENSG00000230157, CS, KCTD11, C19orf38, RPS2P31, AC079414.3, ENSG00000267099, ABHD17C, RNU4-77P, PCED1B, KRT16, CFAP300, ITGB6, DHX58, AC012368.1, NPB, VSIG1, AC092718.5, LRRC37A11P, LOC101929488, AC006581.2, NUDT10, TSPAN17, SIX5,
HRAT17, ENSG00000276859, AL158163.2, VPS29, ENSG00000276460, LOC124900530, ENSG00000258072, LOC105371279, AF111169.1, LOC105373352, AC114488.3, DBH-AS1, ENSG00000228804, KRCC1, LINC00960, ABCA17P, CDH23-AS1, BEAN1, BTBD3, PKMYT1, ENSG00000254791, RRN3, GON7, AMZ2P1, KCTD21-AS1,
CDC42EP3, AC133540.1, SIPA1L3, CLCN2, MROH3P, TNNC1, SLAMF1, LRPAP1, SULT4A1, MANCR, RNU6-1304P, MIR3124, AC138207.4, ENSG00000244065, AC018761.4, SNRNP27, LOC105374308, ENSG00000249319, ENSG00000223967, RMI2, AC009511.2, FAM197Y1, ZNF350-AS1, LIN37, LOC124904890,
CENPQ, ERCC6L2-AS1, ZMYM5, AC130650.1, ITSN1, KANSL1L, MIR196A1, PCDH10, RAG1, MIR4256, RNU2-4P, MNX1, USP24, FRG1HP, BEGAIN, MOSPD3, NDFIP1, HMGN2P22, LOC112267969, ENSG00000228242, H2AC20, APOL3, MT4, ENSG00000215887, MCTP1,
HTR7, ITGB1BP1, SH3RF1, ATRN, NOL3, AC010907.2, RDH8, MTUS2, ZNF485, ZNF830, TMEM134, ENSG00000231544, LOC124907880, MAN1C1, AL096701.3, ENSG00000166984, SOBP, DDX49, ENSG00000256843, TTC7B, ENSG00000274259, LMO7, ENSG00000259685, PYROXD2, ENSG00000213120,
ENSG00000237728, CTU1, EIF3H, ST7L, ENSG00000257847, ENSG00000266913, ENSG00000224988, MCHR2, SNRPN, POLE4, ENSG00000228118, ENSG00000223874, AC105094.1, TTC39C, IPO5, ENSG00000235082, MIR138-1, AC005355.1, ENSG00000263585, CIMIP2C, PCDHB10, CORO2B, LSM12, ENTREP1, AC118755.2,
ZNF134, DISC1, CHRNE, CEP20, MAP2K6, HSDL1, CGREF1, ENSG00000279022, CIR1P3, DNAJA3, BOLA2B, MIR181D, MACIR, DPYD, LRCH4, FUT9, AL139246.1, ENSG00000232342, LOC100421257, ENSG00000203387, CD248, RINL, ENSG00000275559, HNRNPH2, LINC00351,
SLC47A1, ZNF439, HOXB8, GRIPAP1, AC105046.1, DRP2, MIR152, PACRG-AS1, AD000671.3, ATP5PF, ENSG00000226074, PWP1, SLC33A2, YPEL1, SH3KBP1, IFI44, SCAPER, ACAN, DDX25, SOCS5, NOC3L, UCKL1, AC010595.1, DFFA, MXD3,
RUFY2, PON2, ENSG00000258582, KIAA1210, SLC35G5, STXBP6, PNPO, SNORD94, ANKRD60, AC120114.2, NPSR1, LST1, STARD8, AC010422.2, DMRTB1, TSHR, ATRAID, INTS14, SDK1, TRAPPC3, NMNAT1, GTF2F1, AC105265.4, MBNL1, GLIS2-AS1,
VENTXP1, ZMAT3, DNAJC12, CAMK2G, ENSG00000229886, EPHB4, MIR1-1HG, FADS1, SSU72, ENSG00000256552, SNORD42B, RNF32-DT, PRR30, SMIM28, USP43, POLR2D, ENSG00000278587, CFAP97D1, LACRT, ENSG00000236017, TMEM167B, ENSG00000272645, ATP9A, TNFRSF10A, DIP2C-AS2,
ENSG00000242262, CYP2U1-AS1, PPP2R5C, ARRB1, ZWINT, SELENOI, ENSG00000273900, RPL37P18, MIR4530, ADPGK, CHMP4A, PITPNC1, SAP30BP, ATP2B1-AS1, ANO7, TMCC3, RALGDS, SPART-AS1, GFAP, IQSEC3P3, LOC101927588, GEM, LOC100421028, TRGVB, ENSG00000272677,
RAB11FIP4, IDH3A, GLMN, WEE2-AS1, FASTKD2, ABCC10, CNOT8, ENSG00000240960, AC117383.1, ENSG00000279422, MADD-AS1, MST1R, JADE1, ENSG00000266994, ENSG00000247373, AC093459.1, AC023509.3, UBR2, ENSG00000251322, Z97205.2, AK8, IQSEC1, AC138466.1, LOC124900824, ENSG00000231031,
CENATAC, ENSG00000243349, ENSG00000233021, AC008060.2, ENSG00000268790, MAMDC4, Z97653.1, ZIC2, SLC38A4-AS1, PROM1, ENSG00000258311, LINC00609, CBR1, ENSG00000223965, LINC02846, ZPBP, LINC02684, TRAPPC12, NFATC2, TJAP1, APC, SYCP2, ERAP1, ENSG00000283485, GDI1,
ANXA9, ZDHHC9, CNTNAP5-DT, MRPS25, MORC4, ENSG00000250982, FARP1, EPS15, AC009065.7, RN7SL173P, AURKB, LBR, ENSG00000260549, COMMD7, GRB7, HAS3, STEAP1, BPIFB6, LIMCH1, EFS, KRT76, SUCLG1, ADCY10, ALKBH5, OR10J6P,
SLC25A18, ENSG00000215156, CTAGE10P, MAP7-AS1, CCNP, NMRK2, LRRC3-DT, STEAP2-AS1, ADGRB1, ENSG00000281760, LRIT1, SDCBP, DNASE1, MIR3143, EIF4E, SNORA50D, UGGT2, AP2A2, ENSG00000263604, C10orf67, RNA5SP528, ENSG00000275801, MIR4520-1, MAML1, FBXO34,
KLKP1, ENSG00000283515, AL137796.1, EIF2AK3-DT, TNFRSF10B-AS1, ZNF521, ENSG00000171714, KLK11, ATOH7, TLNRD1, OR7E12P, LOC124906340, ENSG00000093100, ENSG00000233885, ENSG00000264545, IFITM3, DOP1A, PDLIM5, ENSG00000260565, RNY4P25, AC100778.3, ENSG00000262140, TMEM171, SPACA9, P2RX1,
AC007786.3, NOS2P1, MRPS10P1, CAD, GDE1, PPP2R3C, ENSG00000224441, ENSG00000258465, ZHX2, LINC02620, ENSG00000179082, ZNF385B, ENSG00000259236, AC005828.5, RBM20, RPS20P28, ENSG00000279814, SNORA40B, CR1, PRRT2, POM121C, CTDSP1, AC006238.1, LNPEP, RESF1,
MIR6071, ENSG00000279067, ENSG00000233247, PLA2G4A, SEC24B-AS1, SDHAP1, ENSG00000261779, RAB5C, USP20, FAM76B, MIR320A, ZFHX3, ANKRD26P3, KRIT1, B3GALT1-AS1, ZBTB12, MIR5091, MAGEA12, KCNA1, AF131215.2, AC002384.1, UPF3A, HACD1, ELOVL5, TNRC6A,
HLA-L, RAPGEF4-AS1, SATB2, DHCR24, LARGE1-AS1, ZDHHC3, XPNPEP2, PLPP3, ARL6IP6, LOC124904813, WIZ, TMEM144, ENSG00000235629, CIMAP1C, EOLA2, NME1-NME2, ANKRD54, CDAN1, TCF19, ANKHD1, RNU6-1106P, RSPH1-DT, SNX27, ENSG00000265293, NLRC4,
SNHG32, LOC124903808, KCNAB2, ENSG00000223508, ITGB1-DT, NPPC, ENSG00000254332, FBH1, COL11A2, ENSG00000283321, TRIP11, RNU7-34P, SETDB2, SLC16A8, TPGS1, ENSG00000258711, CES1, H2AC14, ENSG00000227227, CYTH1, MIR7-3, ENSG00000248092, CYP4F36P, ENSG00000259021, PRKDC,
INSL4, SLC2A1, LINC01336, MCM2, AP000879.2, ENSG00000242736, LUZP1, MAHAC, XKRX, ENSG00000270316, ENSG00000260806, ENSG00000232983, NCOR2, ENSG00000224321, AC018558.2, FDX1, NHSL3, ENSG00000283233, ENSG00000249079, AL354718.2, ELK1, H2AC10P, RNU7-124P, ENSG00000267179, ENSG00000261144,
DNAAF9, C4orf50, CDC42BPG, BLTP1, ZGRF1, CPVL-AS2, ENSG00000226558, ATP6V0E1P1, LPGAT1-AS1, AC074257.1, NOA1, SLC27A6, RPL36AP48, ENSG00000214900, IFNAR1, OR1F1, HRH3, SETD3, SCAND1, ENSG00000197582, SLC31A2, PPP1R3F, SPRY1, AL355095.1, THAP8,
ENSG00000240875, NDUFA2, DHRS4L1, RAD17, ENSG00000253330, MRPL19, PYGL, Z93241.1, LSM14B, SETSIP, RNASE13, PGCKA1, TESPA1, SHB, ENSG00000197214, KCTD21, SNORD43, INTS8, RAB30, CSNK1A1, IRF1, AP4E1, MED14, ACSS2, DDX19A,
RNA5SP456, LTBP1, PCNT, ENSG00000267402, LINC01249, AC114341.1, P4HA2, H2BC21, LOC389199, ENSG00000278217, GCSAML, ASXL2, SACK1A, AC020922.4, METTL14, ENSG00000280219, ZNF516-AS1, H2BC13, KRT8P14, C1D, AC246785.3, CENPF, CYBRD1, MIR199B, AP001267.2,
OSTCP1, NPAT, PRKAG3, KBTBD11-AS1, NTN5, AP001505.1, AC121757.1, MOB4, SNORA10, CDKN2D, ZMIZ2, ENSG00000255641, ENSG00000249967, MGMT, MROH2A, AP001062.3, AL451067.1, PPM1A, IKBKG, AC106744.1, ENSG00000232599, BMPR1A, IRAK1BP1, CHURC1-FNTB, SPMIP11,
IFRD1, SUPT4H1, BIN2, ENSG00000264193, TTC19, ANXA2R-AS1, AL596247.1, ALKBH4, ADAMTS7P3, CD53, CATSPER2P1, LINC02240, COX8A, DDX59-AS1, AC005597.1, AC010776.3, ENSG00000232742, GM2A, TYRO3, PRSS53, KLC3, ZNF670, YAP1P1, SNORA17B, ENSG00000240404,
CTAGE7P, ENSG00000176882, MIR3659HG, EID1, GFRA1, UBE2Q2P13, HBA1, PRSS56, AC009032.1, SCLY, SOCS3-DT, NIPSNAP2, ENSG00000263125, AGBL2, C11orf24, ARL3, C19orf81, CLDN16, H1-1, LOC124903852, MAML3, ENSG00000280369, IGLV4-3, OVOS2P, MTARC1,
AC024614.2, PRRT1, SLC25A23, ENSG00000263682, TM4SF1-AS1, PLEKHJ1, ENSG00000213790, AL035420.3, ZNF33CP, ENSG00000172971, EFNA2, ENSG00000273046, GATB, LOC124902105, ENSG00000230022, MTCO1P23, ZNF263, ENSG00000236153, ENSG00000259569, LINC01254, CTPS1, LARGE-AS1, RN7SL1, SUMO2, AC092675.1,
ENSG00000270084, HES6, EML5, ZNF540, PKP1, ENSG00000283577, ENSG00000233268, RBM25, ENSG00000230051, CRTC3-AS1, EPHX3, AC103691.2, SLC25A24, CYFIP2, SNAPC5, NWD1, RN7SL278P, KLF3, MIR199A1, ADAMTS13, ZFP36, ENSG00000253966, GRK5-AS1, GNAO1, AL450426.1,
INHBA, ENSG00000253723, PPP1R18, SLC41A2, ENSG00000262870, FOXD3-AS1, AC006017.1, LINC00200, TRIT1, OXA1L-DT, ENSG00000232504, ENSG00000258010, SLC12A8, ENSG00000273154, ENTPD8, MTA1, ENSG00000229658, SAE1, ENSG00000227882, RPL9P20, SLC16A13, RN7SL510P, SEC14L3, PLEKHA2, PBX1-AS1,
ENSG00000122872, ANKRD40CL, AL158152.2, BRPF3, ENSG00000264431, ZMIZ1, CEP43, SALL4P5, ENSG00000271163, RFK, AC087292.1, NAGA, NPR2, SLC35B2, NIPAL3, ENSG00000235214, CCL5, ALPL, AC020611.2, NRBP2, LINC01757, MYO5C, RNA5SP440, LINC02403, MICAL2,
SNTA1, SMIM10, CCDC180, UPF2, ENSG00000232848, LARP1B, LOC100422497, HNF1B, ETFDH, BZW1-AS1, CEP78, PUS1, NADSYN1, AL031186.1, PKD2L2, ENSG00000254042, TMEM212, AP003306.2, PRODHLP, DMC1, AC016405.1, PAXIP1, RRAGD, TTF1, ENSG00000229666,
KL, NME9, IGHV3-72, CTSV, SNORA46, TXNL4B, ENSG00000240761, CACFD1, OR7E47P, MIR4674, TECPR1, LTO1, RNU6-1188P, AC108472.1, FAM32A, ZBTB7A, ENSG00000259987, RPL13AP18, CHRNA2, BDKRB1, SNAI2, ATXN7L2, LINC00240, ATXN7L3-AS1, KRT6A,
TSR1, ENSG00000271220, PIP4K2A, TICAM2, FGGY, ENSG00000251151, IGLV6-57, ZMAT5, DNM3, MIR335, OXSM, ENSG00000269476, ENSG00000239783, TATDN3, TMEM45A, AL663074.1, ZNF35, LY6G5B, VWCE, JRK, ENSG00000251508, RN7SL679P, LINC02104, APAF1, ZNF133,
F2RL1, HDGFL2, ARPIN-AP3S2, C12orf57, AC019103.1, ANKRD12, ENSG00000262133, GBE1, LOC102723413, KLHL20, CARMIL2P1, CHRNB1, AC018761.2, ENSG00000267178, LRCH2, ENSG00000228293, DCLK3, PFDN4, AC034114.2, ENSG00000255838, AP005057.1, AMOTL2, CEP170B, AC024884.2, AL356019.1,
PRKN, LILRA4, RRP1B, ENSG00000274922, MTND4P18, AC140481.2, STK38L, ENSG00000231364, SERPINB8, ENSG00000270504, AC027228.2, ENSG00000257389, CDK12, ENSG00000265883, DCTN6-DT, SDC3, TTK, RAB13, SLC7A1, NUP214, FGF3, RNU6-161P, MLLT3, ENSG00000271200, AL590822.1,
ASTILCS, SPIRE1, ZWILCH, ENSG00000259580, SELENOS, CFTR, AC108488.1, SNORA14B, ENSG00000231376, SLIT2, NDUFB10P2, ENSG00000260882, SHTN1, AC134772.1, GLDC, ENSG00000265626, LINC01029, CSPG4P13, SCUBE1, SNORA64, CCN4, ZFAND3-DT, CEP97, AL035427.1, ATRX,
AL645608.8, AC021678.2, CBLL1, CETN3-AS1, AL162497.1, AC011498.3, PCK1, ZNF41, AC022150.3, FGF5, AL445307.1, ENSG00000255121, SLMAP, LHFPL3, SMURF1, FA2H, ENTPD7, SCN1B, RSPH10B, ENSG00000223734, RBAKDN, AC090844.2, ENSG00000259363, LEMD1-AS1, LINC02863,
LLPH, RNU6-900P, USP37, ENSG00000279992, HAND2, PCDH18, WDR76, LINC00290, TIAL1, ZNF57, HERC4, ANTXRL, HS3ST3A1, TMEM198B, SP1, TINAGL1, RN7SKP80, KLHL11, ENSG00000219702, KLHL13, MAP3K1, PTPRA, LETM1, COMT, ENSG00000267084,
BSDC1, ENO4, CYP3A7, ENSG00000218772, ENSG00000280130, ENSG00000226989, ENSG00000273066, ENSG00000236080, DUSP2, PKIB, ENSG00000247311, LMO2, AC007878.1, MRPS2, DCDC1, AC024575.1, TMEM181, DENND2C, AC015977.2, AL591845.1, YRDC, CRIM1, LINC01732, ENSG00000249986, FIGNL1,
TEAD2, MCF2L2, FBXW4, TROAP-AS1, BABAM1, TMSB15A, LINC01987, PLEKHA1, ENSG00000257048, LRG1, ENSG00000266117, NACA, WNT10B, OXCT1, KDM5B, ENSG00000105889, WDR54, MREGP1, MTND4LP23, GTSF1, STARD4-AS1, SNORA36C, TMCO1, AC100835.1, ENSG00000257718,
ENSG00000280054, AC010632.1, RASGEF1B, PPFIBP1, VN1R83P, TXNDC17, C1orf56, SNURF, ENSG00000275414, THOC7, BUD31, ENSG00000249085, MAPK11, ENSG00000280177, ENSG00000259228, IDO1, AC008663.1, ENSG00000261431, DPY19L2P2, RPS6KB1, ENSG00000242162, CRABP2, OPN5, ENSG00000265469, CISD1,
MAN2A1, DPRXP3, LOC124904642, ENSG00000231265, ASH1L, ABI2, TRAV8-4, CFL1P1, DCDC2C, RBFA, PRLR, TNXB, PRDM2, PROSER2-AS1, PGBD2, TGM1, RN7SL2, ENSG00000226664, RPS3AP24, FAM242A, AC010487.3, ZCWPW2, MXI1, UFSP2, VWA7,
ENSG00000257359, RNF2, TSACC, CIDEB, AC079336.4, FEM1B, ENSG00000233547, FRMD7, SMG7-AS1, CORIN-AS1, RPL23AP11, PAX3, SKOR1-AS1, MICU2, ENSG00000223402, ZNF664, TM9SF2, ENSG00000239622, ENSG00000123009, PALM, EGR2, ENSG00000258665, MAP2K2, ENSG00000279705, PHB1,
ENSG00000228015, RPL26P19, TMTC3, CERS5, ENSG00000278451, GJD2, RABEP2, PMPCB, ENSG00000248374, TFCP2L1, AC006372.2, SMC1A, AC004637.1, ENSG00000229388, ISL1, ZNF483, ENSG00000223946, RDH10, TPT1, PTPRS, VAT1, ENSG00000253118, SPEM3, ENSG00000278924, DPH5-DT,
AC008805.2, ENSG00000234336, AC097713.1, TEAD3, ENSG00000234323, A4GALT, PSMD7, LOC101927468, RHOBTB3, MCM10, SCRN3, LOC100996437, ENSG00000280407, CCDC59, CASP9, TCAF2, C1QL2, ENSG00000255073, ZBTB44, TMEM184C, CTRL, GALNT18, RPS17P2, LOC105372705, AL135818.2,
SDHC, LINC03126, ENSG00000278332, CENPW, ENSG00000211673, CDH17, ID1, LGR4-AS1, ENSG00000231362, AC018692.3, ENSG00000234494, CLIP2, TTC33, LINC01194, OLFML2B, TMEM145, AL136982.2, FADS2, UBE2D3, ENSG00000228305, BCAS1, ENSG00000266561, FGF19, DUS4L, INTS13,
CARNMT1, RARRES1, SPR, AL590133.1, SPMIP4, ENSG00000233541, CHRNA10, RPL21P135, AL627171.1, ZNF814, ENSG00000200895, ENSG00000235115, SNHG8, ASIC1, ENSG00000244642, BDKRB2, KDM7A-DT, NCOR1, MIR1224, MIR365BHG, RALGPS1, KRT7, MED10, ENSG00000229596, AC027279.2,
ENSG00000224093, BARD1, ASPSCR1, CNIH3-AS2, SLAMF9, AC112721.1, LOC105379030, GSG1, GTF2IRD2B, RN7SL40P, ZNF775-AS1, RNA5SP101, DEPDC7, ENSG00000236658, ENSG00000255110, ENPP5, CLU, GOLGB1, ENSG00000254692, CD74, THRA, RBM46-AS1, PCLO, LOC100287014, CELF4,
TAS2R12P, KRT18P37, CRHR1, MT-TC, AP000757.2, TRIM32, PRORP, LOC107986822, KCNAB1, PRDX6-AS1, ENSG00000258051, TMEM82, NCKAP1, ITIH3, AL449423.1, ENSG00000260249, MIR3196, RHOT2, LINC00898, FBLIM1, LINC01104, MKKS, MTHFD2, ADAMTS18, ENSG00000254943,
ENSG00000279609, CCDC169, THAP3P1, ENSG00000262879, AL078605.1, LOC105376944, PLA2G7, MAIP1, HOXC6, FECH, CHTF18, PRKRIP1, ENSG00000233473, GRIN3A, ENSG00000270385, AGPAT1, AC096745.2, C4orf51, AP001120.1, ENSG00000249519, LOC124904535, ENSG00000256615, GLB1, ENSG00000228918, KLHL4,
LINC01411, MIR377, PALB2, ZNF628, RPL17P48, ENSG00000253541, WDR7, ATIC, ENSG00000272916, L1CAM, ZNF761, LINC01198, ENSG00000224232, SKIC8, ZBED1, CEP290, ENSG00000238168, ENSG00000248727, B4GALT2, MIR6739, NPY5R, STAT6, LGMN, AC008763.1, ENSG00000264772,
AL133243.3, AL513211.1, SLC1A4, AC011466.1, CELA2B, SLC25A21-AS1, NBPF1, DNM1P46, ENSG00000275875, DEFB115, NCK1-DT, AKTIP, ZNF879, LOC284788, ENSG00000236741, ISLR2, WARS2-AS1, ZNF844, ENSG00000281079, TMEM175, HECA, NSMCE2, KCNQ1, CCER2, AK1,
RUNX2, LOC100533643, RNU6-431P, PTCD3, HIKESHI, RNU6-87P, KRT18P17, PBDC1, MUC20, RN7SKP129, ATL3, RPL17, RN7SL104P, SHD, C15orf32, SDF4, ZNF382, LOC124904613, ENSG00000257364, AMIGO2, FBXO48, FKBP11, XRCC6, MIA, ENSG00000274430,
RASL11B, ENSG00000259050, AC233702.7, ARRDC2, GMDS-DT, ENSG00000259863, KLHL22, CAMSAP1, SLC26A7, LINC00189, IRF2BP1, HERC2P2, SLC38A9, RAI14, LOXL4, CYB5R3, PIP5K1C, AL365258.1, HSP90B1, RNU6ATAC, ENSG00000281656, AL137802.1, EBF4, RGS12, PVR,
MIR4525, ENSG00000216740, EYA1, BCL2L2-PABPN1, SUGT1, ENSG00000282827, PRKD1, ENSG00000224602, ENSG00000267398, OCIAD1, NDUFB10, ANKRD33BP1, TIGD2, NDUFS7, GAREM1, ENSG00000241661, ERLEC1, PLEC, ADAMTS5, SOD2, MIR6752, ENSG00000250159, ABCE1, ENSG00000248444, AC003986.3,
PIK3CA, LINC01553, FAM20B, ENSG00000258210, ACTR5, RECQL5, RPL34P12, LINC01833, JMY, VLDLR, LINC02954, ENSG00000259570, HIVEP1, MRPL39, HTRA3, KLHL12, REPS2, ENSG00000256164, ZNF493, SAP25, SMARCC1, AL139348.1, LINC02482, MKRN2, PLEKHH2,
AL022329.2, KCNH7, ZNF28, ENSG00000232350, OCEL1, PPP2CB, MAP3K6, RGPD4-DT, MIR3667, ENSG00000261395, CLIP3, DDX43, SIRT1, EIF4H, PENK-AS1, ENSG00000260012, USP12, EIF3J-DT, TRIM3, C19orf47, MSRA, ENSG00000226233, NDUFAF2, ENSG00000278842, PRSS30P,
AC102953.2, TPRG1LP1, AC011477.2, ENSG00000224727, ADAMTS17, AL132656.3, AC005392.3, OGG1, PROK1, AC087627.1, SAGE1, DECR2, BOD1L1, ENSG00000279846, GOLGA7B, ENSG00000224653, CMTR1, AP4S1, SNORD105, MCAM, AL139035.1, ATG12, PPP2R5B, PNPLA4, HOXA6,
ENSG00000259489, ENSG00000236012, MUTYH, LOC100421116, QNG1, ENSG00000282718, ENSG00000280257, PAIP1, LINC01484, FKBP4P6, PCDHGB6, ARF6, ENSG00000260455, ANKRD37, NKX2-6, SYNPR, ENSG00000272639, RNA5SP288, CDK5RAP2, C2CD3, LINC00454, ENSG00000196205, ENSG00000224761, AL391422.3, AL031709.1,
RPS12P10, SMAD5-AS1, PCARE, PPIL2, U2AF1L4, CHMP4B, AC005837.4, MSLNL, GTF2A1-AS1, PODNL1, ZIC4, LINC03034, C1orf94, POLR3H, ENSG00000151067, ENSG00000235266, ENSG00000256904, EDAR, HAPSTR2, ENSG00000260519, AC139149.1, RPL27, UTP3, LINC01606, WDR49,
CLYBL, ENSG00000234115, AL138731.1, CYP51A1-AS1, RBMS3, KDM4C, ZNF207, STPG4, RPL21P18, AC061709.2, ENSG00000258989, LOC100967223, NAV2, RNA5SP104, AC123595.2, EP400P1, MOBP, ENSG00000233183, ENSG00000251467, FGF13-AS1, RPS2P57, ENSG00000277994, PLK3, RN7SL646P, AGO2,
IGHD4-23, RNA5SP207, AL161638.1, PSPC1, CD101, NEU3, SPATA3, AC005162.2, AL513285.1, NKX3-2, ENSG00000267594, AL161772.1, SCD5, LRPPRC, SNORA71D, PALM3, ENSG00000262566, PFDN1, LOC102723834, SCARNA9, U3, LINC01331, RSPO3, AC012409.1, GALNT14,
NR2C2AP, NCAM1, MATCAP2, ATP6V1H, SNORD115-16, SPATA3-AS1, AC091180.3, RNU6-1088P, FOXG1, ENSG00000227436, ENSG00000227487, ENSG00000233656, AC005288.1, ZNG1A, KRT18P64, DCHS1, LINC00670, AC005920.1, FGF2, LOC101929460, SNHG15, ZNF792, CCDC181, AC004869.2, SCCPDH,
EPHA7, MIR23A, ENSG00000228512, AL445423.1, SLC35D3, SLC38A2, CPS1, PEX3, KLK12, PKLR, AURKA, LCT, CLEC4OP, ZRSR2, ZDHHC8, MIR4731, FAM13C, ENSG00000250921, LOC101927993, PPP1R9A, TRIM33, PDGFC, ENSG00000250999, NAA10, ACTG2,
DHPS, ENSG00000255947, ZNF267, H3-5, ATP1B3, SYNE3-AS1, KANSL1-AS1, OAZ3, ENSG00000274500, AC089999.1, SIN3A, AP002478.2, VSIR, ENSG00000253269, NDUFS8, TRBV7-2, AADAT, CST2, SCN9A, AC026495.1, RPS23P10, OR2L2, ADNP, LINC02958, APEH,
CENPK, ENSG00000237054, WDR89, ENSG00000253290, NOS3, AC006547.2, PARP11-AS1, LBX2, XPR1, ENSG00000280387, ENSG00000280129, SAFB, MCTS2, BCYRN1, MB21D2, TOM1L1, ENSG00000205105, ENSG00000180610, ENSG00000248275, ENSG00000275942, ENSG00000266728, HLA-DPB1, WEE1, JHY, KLHL26,
NEK4, AF067845.5, ENSG00000280240, GPR75-ASB3, GMNC, ENSG00000279128, HTD2, AL360091.2, ENSG00000256128, AC019118.2, ENSG00000272438, AL157888.1, ENSG00000241788, TPRKBP2, ENSG00000279527, PSORS1C1, ENSG00000213204, PATZ1, ENSG00000257668, PBLD, BHLHE22-AS1, AL139424.1, BICD1, ENSG00000261606, PTPRD-DT,
ARRDC3-AS1, BAG2, MT-TQ, AP001972.1, ATP13A5, PARP6, ZNF579, GGCX, GKAP1, ARHGAP42P3, NUMA1, NACC1, SCP2, AL158071.4, ACTL7A, TOMM20P2, EXOC1, EEF1D, MIR196A2, HHIP-AS1, ENSG00000223377, TRO, LRRC8A, RNU6-1214P, AC010247.2,
MOK, LOC100419318, ENSG00000250517, LOC100507562, KILH, PMAIP1, TAF13P2, KLF2P2, ENSG00000228956, P2RX3, RPS24P5, TSC22D1, LOC124904880, ENSG00000174680, ENSG00000271499, ENSG00000258186, ELP1, BLACE, GSTM4, AL162171.1, DPY19L1, ENSG00000280175, ENSG00000224142, ABLIM2, CROCC,
ENSG00000226386, AJUBA, AC106789.1, BDNF-AS, POLRMTP1, LINC00469, GATA6-AS1, HHIPL2, MAPK1IP1L, EIF4A2P5, AC005229.4, AKNA, ENSG00000225039, ENSG00000224948, AC011120.1, IRF6, C1orf220, RPS5P3, AP003059.2, AL590302.2, GRIK4, ANKRD10, HNMT, AL121985.1, ENSG00000254502,
SLC25A35, SLC10A7, LINC02884, ENSG00000237423, SPSB3, PAX9, RN7SL269P, BOLA1, ENSG00000213888, COL4A5, ENSG00000269403, FAM47E-STBD1, PTPRD, SFRP5, MED8, IL13, TMEM11-DT, RGS16, TMEM161B-DT, MYL12A, RNH1, ENSG00000231170, MIOS, LOC124900326, ENSG00000270024,
YWHAQP5, AC018685.1, INKA2, DDX55, ENSG00000278886, MIR9500, JPH3, VPS13B-DT, MED27, RPS3AP46, DNAJB6P4, AC027243.2, BCAR1P1, HTR7P1, DSE, SNORD115-9, AL365205.4, SHC1, ARHGAP28, UACA, SUMO2P19, AC018553.2, AURKBP1, RPL23AP20, DUSP23,
RNU6-557P, ZNF177, MMP24, IQCH, ZNF292, ENSG00000256035, MTMR2, BRICD5, AC090193.1, UBALD1, VSIG10, MT-TW, EPHA8, ENSG00000230005, RN7SL125P, ENSG00000248795, CD244, ENSG00000225741, CD72, GSK3B, KRT14, LINC00934, SPACA7, ENSG00000229399, ENSG00000227722,
PSMB8-AS1, ZBTB25, SYT15, FAM86DP, TENT4B, LOC105370409, GNG8, SRSF12, DNAH14, ENSG00000223935, LOC105371824, ENSG00000226693, AC007036.1, ENSG00000226968, MIER3, ENSG00000214581, LIN28B, ENSG00000237317, AC106874.1, TBC1D20, RPL23AP5, ENSG00000227205, HIPK1-AS1, IGLV7-46, DROSHA,
RPL12P12, STRC, C12orf76, BTBD8, CDRT8, CCDC149, RFC2, ENSG00000179101, INSRR, CTTNBP2NL, DLGAP4-AS1, CSRP2, FADD, ENSG00000149557, ENSG00000230068, TRAP1, ZBTB41, MIR1302-8, AL358790.1, RMRP, AC005291.2, CYB561, ENSG00000174678, IGLV5-45, GSPT1,
H2BC3, SNAPIN, ENSG00000221930, IGHVII-49-1, HSD17B10, PHLDB1, CTAGE3P, LOC644169, RPS6KA6, CHST1, AC144450.1, CNTN3, RLIMP2, CABP1-DT, ENSG00000216412, KLC2, ENSG00000244556, ENSG00000219575, ENSG00000256464, ENSG00000277524, AC078776.1, AL031118.1, HIGD2B, RAET1L, FAM161B,
THRAP3, ENSG00000233216, RBFOX1, TAF9, MOCS2-DT, WASH5P, AL160408.4, ENSG00000278987, ENSG00000272888, AC026316.2, HPF1, THAP11, PCSK9, HSPA13, SLC4A8, WASHC4, CENPX, AP001020.3, BTRC, SPARCL1, TOP3B, SLC2A1-DT, RPL37A-DT, TMEM268, ENSG00000271022,
JOSD2, MIR6860, AL513304.1, PLAGL1, AC053503.5, UCA1, CDPF1, AL355314.1, ENSG00000255909, DIRAS3, LINC02125, ENSG00000241721, PRLHR, ENSG00000270870, MIER1, RNU6-807P, SHISA9, LOC124900268, TAF11L12, MAGEL2, ENSG00000166104, LINC02033, ENSG00000230832, HOGA1, HIVEP3,
LINC02843, CGB7, ENSG00000260836, MOB3B, CCDC124, CEPT1, AKAP8, PTHLH, MIR187, ENSG00000272297, TMUB2, RTRAF, ENSG00000243696, ANTXR1, DST, ENSG00000283396, LINC02751, SLC29A2, PIGK, ENSG00000258658, MPHOSPH6, LOC100419741, METTL9, MIR4740, LINC00640,
ADAMTS4, ENSG00000233590, ACOT6, RNASE11-AS1, DDB1, NFE2L1-DT, INSC, LCTL, ELP5, MYBPHL, SLC3A1, KRT10-AS1, SLC5A1, ADAM12, ENSG00000226972, SPACA1, PTPN2, ALKBH3-AS1, LINC01815, MICU3, ENSG00000226040, MCTS1, ABCC5-AS1, ARMC3, FDXACB1,
ASXL1, MECR, RN7SL635P, HSPBAP1, ACOXL, ENSG00000280303, BTF3L4, SLC35C1, TMEM47, KLHL32, MIR543, AP003071.1, FBXW4P1, CFAP58, HCN3, TRIM67, ENSG00000235095, ENSG00000204003, ENSG00000230306, RAP1GAP2, FGF21, ENSG00000237557, MIR4655, ENSG00000260213, DHRS11,
RNF103-CHMP3, ULBP1, RCN3, ENSG00000228082, ENSG00000226557, PRELID1P7, H2AZ2-DT, IFTAP, ENSG00000223721, CASQ2, MX2, CLSTN3, ENSG00000230373, ENSG00000225992, ENSG00000260157, ENSG00000230952, FBLN5, MTCO1P12, ENSG00000270604, ENSG00000237329, ENSG00000259984, AC079174.1, PIGL, PDCD4, ENSG00000256640,
PCSK4, ANGPT2, COL6A4P1, AC009041.1, LINC02709, SLC43A3, LINC01353, GCK, STARD3, UPP2, ASAP1, FAM110C, CENPNP1, ZNF341, MIR106B, ENSG00000183929, ENSG00000270512, ENSG00000277764, XK, AC009108.2, ENSG00000229282, ENSG00000268518, UBE2Q2P11, UBE2E3, MTND5P2,
VPS13A, AC120024.1, LOC112268198, NT5C2, MRPL53, GRINA, ENSG00000249887, ENSG00000253912, TIGIT, PRICKLE3, ENSG00000279672, AL031428.1, ENSG00000242613, MIR5702, ABCA11P, RPS9, LINC02257, ENSG00000224302, HAUS1, LOC124906148, PIGBOS1, PHF5A, DNAL4, ACP6, CCND1,
CDKN2AIP, RN7SL147P, TADA1, TJP1, AL133396.2, JUND, PCNX4-DT, ENSG00000224861, ENSG00000281311, RNA5SP469, AC007686.2, ENSG00000270889, TENT5B, HPRT1, IFT43, SPIN4, ACTR3C, MCCC1, RPL23AP31, PIK3C3, CAMTA1-AS3, ENSG00000248725, LSM14A, TIMM9, PGBD1,
DGAT2-DT, AC068057.1, HEXB, AC010969.2, FAM86HP, SNX8, ATG16L2, AC133552.5, TSPOAP1-AS1, PAF1, ENSG00000240800, DZIP1, AC008686.1, PEF1, ENSG00000230899, BAIAP2L2, ENSG00000217783, FAM124A, ZNF326, PPP1R12A-AS1, ENSG00000245552, GPM6A, FGFRL1, PIGT, ENSG00000238290,
TRIM43B, CCDC120, ENSG00000256661, PPRC1, NDUFS5, SLC6A16, RSU1, PGBD5, STK32B, LRRFIP2P1, PSMD14, ARPC2, EFCAB6-DT, CYLD, GJB6, ZNF280B, BIVM, ENSG00000225969, ENSG00000235876, ATP5PO, MIR7849, ATG2B, RN7SKP270, AC007656.2, ENSG00000223813,
KC877392.1, AL590666.1, VCL, DGKE, PPP3CC, GALNS, LOC100130587, ENSG00000259162, KANK2, ENSG00000268067, RNU1-44P, ENSG00000253480, DYM-AS1, NBEAP4, ENSG00000004866, RNU6-163P, HEMK2, SLC22A16, RFX2-AS1, C9orf72, LINC01404, ULBP2, SND1, DUSP16, LOC105377858,
LOC105376060, ENSG00000270136, PDGFRB, TMEM140, PRR19, LINC00485, PPIAP36, MON1B, BCL2L2, TCAIM, ZC3H6, CAMKK2, ZKSCAN2-DT, ANKRD20A8P, LOC101928618, MTHFD2P1, ZNF717, GAL3ST1, ENSG00000199831, UBL7, TFAP2E-AS1, SPRYD4, AC020663.2, RPS16P2, LRATD1,
SCD, KRT8P10, PSMF1, FABP6, EXTL2, NOL11, PFKFB2, MIR4316, ENSG00000224341, ENSG00000250354, AL357093.1, PRR15L, TCEAL9P1, RBM3, AP001025.1, MRPL45, ENSG00000260093, ENSG00000274269, LOC400622, PACSIN2, AC007953.1, C2orf68, MIR3137, CCNB3, AL139161.1,
ZNF281, SLCO4A1, PAK2, ANO8, ENSG00000256007, HERC2P3, EMILIN1, LINC00222, AK7, ARL14EPP1, EXOC5, PECAM1, APCDD1L-DT, LNPK, GCC2-AS1, EED, HLA-F-AS1, TBX19, FXYD3, IPCEF1, RASAL2-AS1, CNN2, ENSG00000259023, SGPL1, ENSG00000261548,
MT1G, APPL1, LINC03235, ENSG00000246323, GFOD2, ENSG00000259115, ENSG00000258542, CBX5, SULT6B1, AL359258.2, RABGAP1L, KY, BTBD7, SLC12A9-AS1, CNTN5, ENSG00000242849, ITGBL1, NDUFB5, NCOA7, LEF1, ENSG00000267032, SH3TC1, MACROH2A1, EPB41L3, LPCAT2

Factor: MYCN (MYCN proto-oncogene, bHLH transcription factor)
